Phenotype: chemical compound accumulation: increased (iron atom)
Species: Nakaseomyces glabratus CBS 138
Database: Candida Genome Database phenotype annotations
Parent terms: is a chemical compound accumulation: increased

Genes whose perturbation gives this phenotype (1):
- SUB2 (ATP-dependent RNA helicase SUB2): overexpression, haploid, classical genetics PMID:38743788
